NID2
Homo sapiens, miEAA, miRTarBase mature

microRNAs (3):
hsa-let-7a-5p, hsa-miR-124-3p, hsa-miR-181d-5p
